Gene list: GOBP_URINARY_TRACT_SMOOTH_MUSCLE_CONTRACTION
Species: Mus musculus
Database: MSigDB 2026.2.Mm, GO biological process
Description: urinary tract smooth muscle contraction
Exact source: GO:0014848

Members (13):
- Atp2b4 (ATPase, Ca++ transporting, plasma membrane 4)
- Cacna1c (calcium channel, voltage-dependent, L type, alpha 1C subunit)
- Htr2a (5-hydroxytryptamine (serotonin) receptor 2A)
- Htr7 (5-hydroxytryptamine (serotonin) receptor 7)
- Kcnma1 (potassium large conductance calcium-activated channel, subfamily M, alpha member 1)
- P2rx2 (purinergic receptor P2X, ligand-gated ion channel, 2)
- P2rx3 (purinergic receptor P2X, ligand-gated ion channel, 3)
- Pla2g6 (phospholipase A2, group VI)
- Ptger3 (prostaglandin E receptor 3 (subtype EP3))
- Tacr1 (tachykinin receptor 1)
- Trpa1 (transient receptor potential cation channel, subfamily A, member 1)
- Trpv1 (transient receptor potential cation channel, subfamily V, member 1)
- Tshz3 (teashirt zinc finger family member 3)
